# organic anion transport (GO:0015711)

Organism: Drosophila melanogaster
Source: FlyEnrichr library GO Biological Process 2018
Set type: genes annotated to a Gene Ontology biological process

Genes (29):
Ae2, Ant2, CG14511, CG6565, Eaat2, Efr, frc, l(2)03659, Ndae1, Oatp26F, Oatp30B, Oatp33Ea, Oatp33Eb, Oatp58Da, Oatp58Db, Oatp58Dc, Oatp74D, Orp8, Papst2, prel, Prestin, rdgB, ScpX, sesB, sll,
slmo, Tpc1, Tpc2, w
